# response to endoplasmic reticulum stress

Organism: Arabidopsis thaliana
Source: Gene Ontology annotations
Aspect: biological process
Evidence codes: IBA biological aspect of ancestor; IEA electronic annotation; IEP expression pattern; IGI genetic interaction; IMP mutant phenotype; IPI physical interaction

Any process that results in a change in state or activity of a cell (in terms of movement, secretion, enzyme production, gene expression, etc.) as a result of a stress acting at the endoplasmic reticulum. ER stress usually results from the accumulation of unfolded or misfolded proteins in the ER lumen.

Genes annotated directly (26):
- AT1G01230 (ORMDL family protein): acts upstream of or within, IMP PMID:27923879
- AT3G11000 (DCD (Development and Cell Death) domain protein): involved in, IEA
- AT3G27090 (DCD (Development and Cell Death) domain protein): acts upstream of or within, IGI with AT5G42050 PMID:34618053 | involved in, IEA
- AT5G01660 (influenza virus NS1A-binding protein): involved in, IEA
- AT5G11340 (Acyl-CoA N-acyltransferases (NAT) superfamily protein): acts upstream of or within, IEP PMID:32457093
- AT5G42000 (ORMDL family protein): acts upstream of or within, IMP PMID:27923879
- AT5G42050 (DCD (Development and Cell Death) domain protein): acts upstream of or within, IGI with AT3G27090 PMID:34618053 | involved in, IEA; IBA
- BIP1 (heat shock protein 70 (Hsp 70) family protein): involved in, IEA
- BIP2 (Heat shock protein 70 (Hsp 70) family protein): acts upstream of or within, IEP PMID:18574595 | involved in, IEA
- BZIP28 (Basic-leucine zipper (bZIP) transcription factor family protein): acts upstream of or within, IEP PMID:20207753
- CRT1a (calreticulin 1a): acts upstream of or within, IPI with VAMP721, SAR1 PMID:30280512 | involved in, IEA
- CRT1b (calreticulin 1b): acts upstream of or within, IPI with VAMP721, SAR1 PMID:30280512 | involved in, IEA
- FKBP15-2 (FK506- and rapamycin-binding protein 15 kD-2): acts upstream of or within, IMP PMID:29864524
- GFAT (putative glucosamine-fructose-6-phosphate aminotransferase): involved in, IEP PMID:30775776; IMP PMID:30775776
- IRE1-1 (inositol requiring 1-1): acts upstream of or within, IEP PMID:33154475
- IRE1A (Endoribonuclease/protein kinase IRE1-like protein): acts upstream of or within, IEP PMID:33154475
- NAC089 (NAC domain containing protein 89): acts upstream of or within, IMP PMID:24675811
- PDIL1-1 (PDI-like 1-1): acts upstream of or within, IEP PMID:18574595 | involved in, IBA; IEA
- PDIL1-2 (PDI-like 1-2): acts upstream of or within, IEP PMID:18574595 | involved in, IBA; IEA
- PDIL1-3 (PDI-like 1-3): acts upstream of or within, IEP PMID:18574595 | involved in, IBA
- PDIL2-2 (PDI-like 2-2): acts upstream of or within, IEP PMID:18574595 | involved in, IBA; IEA
- PDIL2-3 (PDI-like 2-3): acts upstream of or within, IEP PMID:18574595 | involved in, IBA; IEA
- SAR1: acts upstream of or within, IPI with CRT1b, CRT1a PMID:30280512
- SHD (Chaperone protein htpG family protein): involved in, IMP PMID:25297550
- UNE5 (thioredoxin family protein): acts upstream of or within, IEP PMID:18574595
- VAMP721 (vesicle-associated membrane protein 721): acts upstream of or within, IPI with CRT1b, CRT1a PMID:30280512

Genes annotated directly: involved in, IBA (9):
AT1G60995 PDIL1-4 PDIL5-2 PDIL1-6 AT4G29735 AT1G27530 PDIL1-5 AT3G46220 CCP2

Further genes annotated to more specific terms (82):
ERO2, RBL15, BI1, CDC48, AT2G42030, AT1G45000, ERO1, AT3G17780, ALG12, AT2G33000, AT1G73570, AT2G38025, AT3G11870, AT5G25270, AtCDC48C, AT2G03510, RMA1, AT5G07340, TIN1, AT4G15470, CRT3, BZIP60, DER1, AGB1, AT2G23780,
AT5G15400, AT3G07190, AT1G33910, AT2G47970, AT1G03070, AT1G01930, Hrd1B, SVB, AT3G03160, AT4G02690, AT1G33900, AT1G19310, UBC34, BIP3, AT4G15420, OS9, AT4G17420, AtCDC48B, AT4G29960, RPT4A, AT1G33880, CNX1, LEW1, AT4G14730, MNS3,
NPL41, EBS3, UBC33, AT1G74990, DER2.1, AT5G11080, AT1G33890, AT5G48660, AT4G32670, AT5G06830, AT3G20450, MNS1, CER9, AT5G43710, AT1G33930, DER2.2, AT5G17190, AT1G27520, EBS5, AT1G50670, AT4G10790, RMA3, AT1G67250, AT1G09310, BIL4,
RMA2, AT5G47420, UTR3, AT2G33010, MNS2, Hrd1A, UTR1

Identifier: GO:0034976
Synonyms: cellular response to endoplasmic reticulum stress; ER stress response; response to ER stress
Parent terms: is a cellular response to stress
Child terms with annotated genes: ER overload response (2); endoplasmic reticulum unfolded protein response (38); ERAD pathway (61)
